somite development
Gallus gallus, Gene Ontology annotations

The progression of a somite from its initial formation to the mature structure. Somites are mesodermal clusters that are arranged segmentally along the anterior posterior axis of an embryo.

Identifier: GO:0061053
Parent terms: is a epithelium development; part of embryo development
Child terms with annotated genes: somitogenesis (20); dermatome development (1); myotome development (1); sclerotome development (5)
Aspect: biological process
Evidence codes: IBA biological aspect of ancestor; IEA electronic annotation

Genes annotated directly (1):
- MEOX2 (mesenchyme homeobox 2): involved in, IBA

Genes annotated directly: involved in, IEA (6):
IHH, MTHFD1, SMO, PTCH1, SHH, FRZB

Further genes annotated to more specific terms (25):
SEMA3C A0A8V0XX09 PAX1 PLXNA2 TBXT MESP2 DLL1 TBX18 NKX3-1 SIX5 PPP2R3A SFRP2 TGFB2 FOXB1 MESP1 TCAP CRB2 TAF10 A0A8V0Z636 RIPPLY2 FN1 PTN EPHA4 COBL SCX
